STYK1 (STY kinase 1)
Homo sapiens, KEA3, PIPs library

Content: binding partners predicted by PIPs

Interacting proteins (5):
STAT5A, PDGFRA, KIT, INSR, WAS
